# Huntington disease-like 2

Organism: Homo sapiens
Source: Orphanet rare diseases and associated genes

A rare severe neurodegenerative disorder that is considered one of the phenocopies of Huntington Disease (HD) affecting patients of African descent and characterized by a triad of movement (chorea, oculomotor, parkinsonism), psychiatric (prominently sadness, irritability and anxiety), and cognitive abnormalities (early cognitive decline and subcortical-like dementia).

Associated genes (1):
- JPH3 (junctophilin 3): disease-causing germline mutation(s)

Identifier: ORPHA:98934
Parent terms: is a Neuroacanthocytosis
